# alpha,alpha-trehalose-phosphate synthase (UDP-forming) activity

Organism: Arabidopsis thaliana
Source: Gene Ontology annotations
Aspect: molecular function
Evidence codes: IBA biological aspect of ancestor; IEA electronic annotation; IGI genetic interaction; IMP mutant phenotype; ISS sequence or structural similarity

Catalysis of the reaction: UDP-glucose + D-glucose-6-phosphate = UDP + alpha,alpha-trehalose-6-phosphate.

Genes annotated directly (5):
- ATTPS6 (UDP-Glycosyltransferase / trehalose-phosphatase family protein): enables, IGI with SGD:S000000330 PMID:17981987
- TPS1 (trehalose-6-phosphate synthase): enables, IGI with SGD:S000000330 PMID:11520870; IEA; IBA
- TPS2 (trehalose-6-phosphate synthase): enables, IEA; IBA; ISS PMID:11701378
- TPS3 (trehalose-phosphatase/synthase 3): enables, IEA; IBA; ISS PMID:11701378
- TPS4 (trehalose-6-phosphatase synthase S4): enables, IEA; IBA; ISS PMID:11701378

Shown not to apply (7):
- ATTPS6 : enables, IMP PMID:19344332
- TPS10: enables, IMP PMID:19344332
- TPS11 (trehalose phosphatase/synthase 11): enables, IMP PMID:19344332
- TPS5 (trehalose phosphatase/synthase 5): enables, IMP PMID:19344332
- TPS7 (trehalose-phosphatase/synthase 7): enables, IGI with SGD:S000000330 PMID:11520870; IMP PMID:19344332
- TPS8 (trehalose-6-phosphatase synthase S8): enables, IGI with SGD:S000000330 PMID:11520870; IMP PMID:19344332
- TPS9 (trehalose-phosphatase/synthase 9): enables, IMP PMID:19344332

Identifier: GO:0003825
Synonyms: transglucosylase activity; trehalose 6-phosphate synthase activity; trehalose 6-phosphate synthetase activity; trehalose-phosphate synthase activity; trehalose-phosphate synthetase activity; trehalosephosphate-UDP glucosyl transferase activity
Parent terms: is a UDP-glucosyltransferase activity
